ventricular compact myocardium morphogenesis
Danio rerio, Gene Ontology annotations

The process in which the anatomical structures of the compact cardiac ventricle muscle are generated and organized.

Identifier: GO:0003223
Parent terms: is a ventricular cardiac muscle tissue morphogenesis
Aspect: biological process
Evidence codes: IGI genetic interaction

Genes annotated directly (1):
- klf2a (KLF transcription factor 2a): acts upstream of or within, IGI with ZFIN:ZDB-GENO-190606-27 PMID:30592462
